# GCG and PPY Regulate Metabolism and Satiety

Organism: Homo sapiens
Source: Enrichr library Elsevier Pathway Collection
Set type: genes taking part in a curated pathway
Resource: http://www.transgene.ru/disease-pathways/

Genes (19):
- DPP4 (dipeptidyl peptidase 4)
- GCG (glucagon)
- GLP1R (glucagon like peptide 1 receptor)
- GLP2R (glucagon like peptide 2 receptor)
- GNA11 (G protein subunit alpha 11)
- GNAI3 (G protein subunit alpha i3)
- GNAQ (G protein subunit alpha q)
- GNAS (GNAS complex locus)
- GUCA1B (guanylate cyclase activator 1B)
- HTR3A (5-hydroxytryptamine receptor 3A)
- HTR3B (5-hydroxytryptamine receptor 3B)
- INS (insulin)
- ITPR1 (inositol 1,4,5-trisphosphate receptor type 1)
- NPY2R (neuropeptide Y receptor Y2)
- PCSK1 (proprotein convertase subtilisin/kexin type 1)
- PCSK2 (proprotein convertase subtilisin/kexin type 2)
- PLCB1 (phospholipase C beta 1)
- PLCB3 (phospholipase C beta 3)
- PYY (peptide YY)
